GO term: mitotic spindle midzone assembly
Species: Nakaseomyces glabratus CBS 138
Database: Gene Ontology annotations
Description: The cell cycle process in which the aggregation, arrangement and bonding together of a set of components forms the spindle midzone.
Identifier: GO:0051256
Synonyms: mitotic spindle midzone biogenesis; mitotic spindle midzone biosynthesis; mitotic spindle midzone formation; spindle midzone assembly involved in mitosis; spindle midzone biogenesis involved in mitosis; spindle midzone formation involved in mitosis
Parent terms: is a spindle midzone assembly; is a mitotic cell cycle process; part of mitotic spindle elongation; part of mitotic spindle assembly
Aspect: biological process
Evidence codes: IEA electronic annotation

Genes annotated directly (2):
- KAR3 (Kar3p): acts upstream of or within, IEA
- CAGL0J08888g: acts upstream of or within, IEA
